microRNA set: Nerve Sheath Neoplasms
Species: Homo sapiens
Database: miEAA, miRWalk Diseases mature

microRNAs (1):
- hsa-miR-10b-5p
